Organism: Danio rerio
Source: ZFIN single-gene phenotypes, by affected structure or process
Aspect: zebrafish anatomy

Genes whose perturbation gives this phenotype (1):
- piezo1 (piezo type mechanosensitive ion channel component 1 (Er blood group)): (increased accumulation epidermis) gz7Tg + MO1-piezo1 ZDB-PUB-120417-7; (increased accumulation epidermis) s1999tTg; zc1044aEt + MO1-piezo1 ZDB-PUB-120417-7

Further genes annotated to more specific terms (11):
- abca12 (ATP binding cassette subfamily A member 12)
- capn12 (calpain 12)
- epcam (epithelial cell adhesion molecule)
- foxe1 (forkhead box E1)
- klf4 (KLF transcription factor 4)
- mvda (mevalonate (diphospho) decarboxylase a)
- rhbg (Rh family B glycoprotein)
- snap29 (synaptosome associated protein 29)
- spint1a (serine peptidase inhibitor, Kunitz type 1 a)
- svep1 (sushi, von Willebrand factor type A, EGF and pentraxin domain containing 1)
- tmprss4a (transmembrane serine protease 4a)

Phenotype: keratin accumulating cell
Identifier: ZFA:0009157
Synonyms: keratin accumulating cells
Parent terms: is a cell
Child terms with annotated genes: keratinocyte (11)
